Organism: Drosophila melanogaster
Source: FlyBase phenotype annotations (phenotypic class, or the anatomical structure affected)

Genes whose perturbation gives this phenotype (10):
- Sce (Sex combs extra): Sce<1> (germline clone); Sce<1>
- Pcl (Polycomblike): Pcl<1>; Pcl<1> (germline clone); Pcl<1> (ectopic)
- Arl6IP1 (ADP-ribosylation factor-like 6 interacting protein 1): Arl6IP1<KO1> (third instar larval stage) PMID:35346366; Arl6IP1<KO2> (third instar larval stage) PMID:35346366
- Scm (Sex comb on midleg): Scm<1> (ectopic); Scm<1>; Scm<D2> PMID:2511424; 1 more
- Ubx (Ultrabithorax): Ubx<bxd-68>; Ubx<bxd-266>
- hry (hairy): hry<41> PMID:17246301
- hb (hunchback): hb<8> PMID:9376318
- gt (giant): gt<X11> PMID:10866651
- E(z) (Enhancer of zeste): E(z)<32> (maternal effect, heat sensitive) PMID:2341036
- sxc (super sex combs): sxc<1>

Further genes annotated to more specific terms (69):
gsb, Sos, hth, cype, Egfr, Ras85D, odd, Stat92E, btd, vah, abd-A, ftz-f1, ap, cnc, fs(2)mel4, Nrg, pck, ptc, Abd-B, N, scw, ab, Cdk4, wg, arm,
eve, pon, aos, en, sgg, mys, nkd, nanos, por, spdo, hh, tin, mir-1, Dr, htl, oc, drk, Ino80, bcd, drl, insc, gcm, slp2, Fas3, LanA,
smo, Tig, lola, fs(2)mel2, D, vvl, numb, spi, ato, ftz, vn, tkv, dsh, pnt, if, rib, rho, hop, kn

Phenotype: larval abdominal segment 7
Any abdominal segment 7 of the larva.
Identifier: FBbt:00001754
Parent terms: is a abdominal segment 7; is a larval abdominal segment A2-7
Child terms with annotated genes: anterior dorsal histoblast nest abdominal 7 (1); posterior dorsal histoblast nest abdominal 7 (1); ventral histoblast nest abdominal 7 (1); spiracular histoblast nest abdominal 7 (1); abdominal 7 lateral monoscolopidial chordotonal organ lch1 (2); abdominal 7 lateral pentascolopidial chordotonal organ lch5 (18); abdominal 7 lateral trichoid sensillum lh1 (1); abdominal 7 lateral trichoid sensillum lh2 (1); abdominal 7 lateral campaniform sensillum lc1 (1); abdominal 7 ventral monoscolopidial chordotonal organ vch1 (7); abdominal 7 ventral denticle belt (36); hypodermal muscle of larval abdominal 7 (24); larval abdominal 7 neuromere (1)
